Ctenomys coyhaiquensis: curated Gene Ontology annotations
Source: UniProt-GOA
Evidence codes: ISS sequence or structural similarity

mitochondrial inner membrane (cellular component, GO:0005743)
- MT-CYB (Cytochrome b): located in, ISS
